# regulation of locomotion

Organism: Sus scrofa
Source: Gene Ontology annotations
Aspect: biological process
Further genes annotated only to more specific terms: 576
Evidence codes: IEA electronic annotation

Any process that modulates the frequency, rate or extent of locomotion of a cell or organism.

Genes annotated directly: involved in, IEA (4):
- CHRM4 (cholinergic receptor muscarinic 4)
- CHRM1 (cholinergic receptor muscarinic 1)
- HTR1D (5-hydroxytryptamine receptor 1D)
- LRRK2 (leucine rich repeat kinase 2)

Identifier: GO:0040012
Parent terms: is a regulation of biological process
Regulates: regulates locomotion
Child terms with annotated genes: negative regulation of locomotion (155); positive regulation of locomotion (331); regulation of chemotaxis (106); regulation of cell motility (564)
